Relations of Homo sapiens MIR92A2 in curated interaction databases, through Pathway Commons

MIR92A2 interacts with ADARB1 (BioGRID) [PMID 28431233]; AIMP2 (BioGRID) [PMID 28431233]; AQR (BioGRID) [PMID 28431233]; ATF1 (BioGRID) [PMID 28431233]; C1QBP (BioGRID) [PMID 28431233]; CELF1 (BioGRID) [PMID 28431233]; CPSF1 (BioGRID) [PMID 28431233]; CPSF2 (BioGRID) [PMID 28431233]; CPSF3 (BioGRID) [PMID 28431233]; CPSF4 (BioGRID) [PMID 28431233]; CSTF1 (BioGRID) [PMID 28431233]; CSTF2 (BioGRID) [PMID 28431233]; CSTF3 (BioGRID) [PMID 28431233]; DARS1 (BioGRID) [PMID 28431233]; DDX1 (BioGRID) [PMID 28431233]; DDX21 (BioGRID) [PMID 28431233]; DDX3X (BioGRID) [PMID 28431233]; DHX36 (BioGRID) [PMID 28431233]; DHX37 (BioGRID) [PMID 28431233]; EDC4 (BioGRID) [PMID 28431233]; EIF2AK2 (BioGRID) [PMID 28431233]; EPRS1 (BioGRID) [PMID 28431233]; FAM98A (BioGRID) [PMID 28431233]; FIP1L1 (BioGRID) [PMID 28431233]; FUS (BioGRID) [PMID 28431233].
MIR92A2 interacts with HARS2 (BioGRID) [PMID 28431233]; HNRNPA0 (BioGRID) [PMID 28431233]; HNRNPA1 (BioGRID) [PMID 28431233]; HNRNPA2B1 (BioGRID) [PMID 28431233]; HNRNPA3 (BioGRID) [PMID 28431233]; HNRNPF (BioGRID) [PMID 28431233]; HNRNPH1 (BioGRID) [PMID 28431233]; HNRNPH2 (BioGRID) [PMID 28431233]; HNRNPH3 (BioGRID) [PMID 28431233]; HNRNPK (BioGRID) [PMID 28431233]; HNRNPL (BioGRID) [PMID 28431233]; HNRNPM (BioGRID) [PMID 28431233]; HNRNPR (BioGRID) [PMID 28431233]; IARS1 (BioGRID) [PMID 28431233]; IGF2BP1 (BioGRID) [PMID 28431233]; IGF2BP2 (BioGRID) [PMID 28431233]; IGF2BP3 (BioGRID) [PMID 28431233]; KARS1 (BioGRID) [PMID 28431233]; KNOP1 (BioGRID) [PMID 28431233]; LARP7 (BioGRID) [PMID 28431233]; LARS1 (BioGRID) [PMID 28431233]; LIN28A (BioGRID) [PMID 28431233]; LIN28B (BioGRID) [PMID 28431233]; LRPPRC (BioGRID) [PMID 28431233]; MARS1 (BioGRID) [PMID 28431233].
MIR92A2 interacts with MATR3 (BioGRID) [PMID 28431233]; NOL6 (BioGRID) [PMID 28431233]; NONO (BioGRID) [PMID 28431233]; PDCD11 (BioGRID) [PMID 28431233]; PRMT1 (BioGRID) [PMID 28431233]; PTBP1 (BioGRID) [PMID 28431233]; PTBP3 (BioGRID) [PMID 28431233]; PUF60 (BioGRID) [PMID 28431233]; PUM1 (BioGRID) [PMID 28431233]; PUM2 (BioGRID) [PMID 28431233]; PURA (BioGRID) [PMID 28431233]; QARS1 (BioGRID) [PMID 28431233]; RARS1 (BioGRID) [PMID 28431233]; RBM14 (BioGRID) [PMID 28431233]; RBM14-RBM4 (BioGRID) [PMID 28431233]; RBM4 (BioGRID) [PMID 28431233]; RBMS1 (BioGRID) [PMID 28431233]; RBMS2 (BioGRID) [PMID 28431233]; RTCA (BioGRID) [PMID 28431233]; RTCB (BioGRID) [PMID 28431233]; SF3A1 (BioGRID) [PMID 28431233]; SF3B1 (BioGRID) [PMID 28431233]; SF3B2 (BioGRID) [PMID 28431233]; SF3B3 (BioGRID) [PMID 28431233]; SF3B4 (BioGRID) [PMID 28431233].
MIR92A2 interacts with SFPQ (BioGRID) [PMID 28431233]; SPOUT1 (BioGRID) [PMID 28431233]; SUGP2 (BioGRID) [PMID 28431233]; SYMPK (BioGRID) [PMID 28431233]; SYNCRIP (BioGRID) [PMID 28431233]; TAF15 (BioGRID) [PMID 28431233]; TRA2B (BioGRID) [PMID 28431233]; TRIM25 (BioGRID) [PMID 28431233]; UPF1 (BioGRID) [PMID 28431233]; UTP20 (BioGRID) [PMID 28431233]; WDR33 (BioGRID) [PMID 28431233]; YBX1 (BioGRID) [PMID 28431233]; YBX3 (BioGRID) [PMID 28431233]; ZC3H7A (BioGRID) [PMID 28431233]; ZNF346 (BioGRID) [PMID 28431233].